multivesicular body sorting pathway
Schizosaccharomyces pombe, Gene Ontology annotations

A vesicle-mediated transport process in which transmembrane proteins are ubiquitylated to facilitate their entry into luminal vesicles of multivesicular bodies (MVBs); upon subsequent fusion of MVBs with lysosomes or vacuoles, the cargo proteins are degraded.

Identifier: GO:0071985
Parent terms: is a vesicle-mediated transport
Child terms with annotated genes: endosome transport via multivesicular body sorting pathway (21)
Aspect: biological process
Evidence codes: IEA electronic annotation

Genes annotated directly (2):
- dot2 (ESCRT-II subunit protein Dot2): involved in, IEA
- vps25 (ESCRT-II subunit protein VPS25): involved in, IEA

Further genes annotated to more specific terms (19):
bro1, did2, did4, ear1, hse1, ist1, sst2, sst4, sst6, tre1, vps20, vps24, vps28, vps32, vps36, vps4, vps55, vps60, vta1
